Organism: Homo sapiens
Source: Rat Genome Database disease ontology annotations
Evidence codes: IEP expression pattern

Genes annotated directly (1):
- WRAP53 (WD repeat containing antisense to TP53): disease progression, IEP PMID:28849066

Disease: glottis squamous cell carcinoma
A squamous cell carcinoma that is located in the glottis.
Identifier: DOID:7031
Synonyms: epidermoid carcinoma of the glottis; squamous cell carcinoma of glottis
Parent terms: is a glottis carcinoma; is a Aerodigestive Tract Squamous Cell Carcinoma
